# Pediatric failure to thrive

Organism: Homo sapiens
Source: DisGeNET, all sources
Class: Disease or Syndrome

Score 0.1 to 0.3 (89):
- SURF1 (SURF1 cytochrome c oxidase assembly factor)
- SLC35A2 (solute carrier family 35 member A2)
- UBA5 (ubiquitin like modifier activating enzyme 5)
- ASXL3 (ASXL transcriptional regulator 3)
- ATP5F1D (ATP synthase F1 subunit delta)
- CAMK2B (calcium/calmodulin dependent protein kinase II beta)
- ERCC8 (ERCC excision repair 8, CSA ubiquitin ligase complex subunit)
- COL6A2 (collagen type VI alpha 2 chain)
- COL7A1 (collagen type VII alpha 1 chain)
- COL17A1 (collagen type XVII alpha 1 chain)
- CRAT (carnitine O-acetyltransferase)
- CSTB (cystatin B)
- DIAPH1 (diaphanous related formin 1)
- DYRK1A (dual specificity tyrosine phosphorylation regulated kinase 1A)
- EMD (emerin)
- EP300 (EP300 lysine acetyltransferase)
- BPTF (bromodomain PHD finger transcription factor)
- FOXG1 (forkhead box G1)
- FUCA1 (alpha-L-fucosidase 1)
- GAA (alpha glucosidase)
- GBA1 (glucosylceramidase beta 1)
- GNB1 (G protein subunit beta 1)
- IGHMBP2 (immunoglobulin mu DNA binding protein 2)
- KRAS (KRas proto-oncogene, GTPase)
- MDH2 (malate dehydrogenase 2)
- MIPEP (mitochondrial intermediate peptidase)
- KMT2A (lysine methyltransferase 2A)
- MYBPC1 (myosin binding protein C1)
- NFIX (nuclear factor I X)
- SLC26A4 (solute carrier family 26 member 4)
- PEX6 (peroxisomal biogenesis factor 6)
- PMM2 (phosphomannomutase 2)
- EXOSC9 (exosome component 9)
- PTPN11 (protein tyrosine phosphatase non-receptor type 11)
- RAF1 (Raf-1 proto-oncogene, serine/threonine kinase)
- SLC6A3 (solute carrier family 6 member 3)
- SLC25A1 (solute carrier family 25 member 1)
- SMARCD2 (SWI/SNF related BAF chromatin remodeling complex subunit D2)
- SON (SON DNA and RNA binding protein)
- SOX5 (SRY-box transcription factor 5)
- STAT1 (signal transducer and activator of transcription 1)
- TCF20 (transcription factor 20)
- TFAM (transcription factor A, mitochondrial)
- WNT2B (Wnt family member 2B)
- SHOC2 (SHOC2 leucine rich repeat scaffold protein)
- CDK13 (cyclin dependent kinase 13)
- PIGQ (phosphatidylinositol glycan anchor biosynthesis class Q)
- TRIP12 (thyroid hormone receptor interactor 12)
- MFN2 (mitofusin 2)
- HUWE1 (HECT, UBA and WWE domain containing E3 ubiquitin protein ligase 1)
- SLC9A6 (solute carrier family 9 member A6)
- NPC2 (NPC intracellular cholesterol transporter 2)
- MAN1B1 (mannosidase alpha class 1B member 1)
- DHX30 (DExH-box helicase 30)
- SPART (spartin)
- PMPCA (peptidase, mitochondrial processing subunit alpha)
- CLASP1 (cytoplasmic linker associated protein 1)
- AUTS2 (activator of transcription and developmental regulator AUTS2)
- ANKRD11 (ankyrin repeat domain 11)
- GMNN (geminin DNA replication inhibitor)
- SEPSECS (Sep (O-phosphoserine) tRNA:Sec (selenocysteine) tRNA synthase)
- ACTL6B (actin like 6B)
- OTUD6B (OTU deubiquitinase 6B)
- AHI1 (Abelson helper integration site 1)
- PHIP (PHIP subunit of CUL4-Ring ligase complex)
- CHD7 (chromodomain helicase DNA binding protein 7)
- ALG1 (ALG1 chitobiosyldiphosphodolichol beta-mannosyltransferase)
- THAP11 (THAP domain containing 11)
- GATAD2B (GATA zinc finger domain containing 2B)
- PRR12 (proline rich 12)
- ARID1B (AT-rich interaction domain 1B)
- EPB41L4A (erythrocyte membrane protein band 4.1 like 4A)
- IFIH1 (interferon induced with helicase C domain 1)
- IRF2BPL (interferon regulatory factor 2 binding protein like)
- THOC6 (THO complex subunit 6)
- SRD5A3 (steroid 5 alpha-reductase 3)
- CENPT (centromere protein T)
- WDR26 (WD repeat domain 26)
- ISCA1 (iron-sulfur cluster assembly 1)
- COG7 (component of oligomeric golgi complex 7)
- TIMM50 (translocase of inner mitochondrial membrane 50)
- ANTXR2 (ANTXR cell adhesion molecule 2)
- ISCA2 (iron-sulfur cluster assembly 2)
- TANGO2 (transport and golgi organization 2 homolog)
- AFG2A (AAA ATPase AFG2A)
- TUBB (tubulin beta class I)
- UNC80 (unc-80 subunit of NALCN channel complex)
- RNU4ATAC (RNA, U4atac small nuclear)
- NPHP3-ACAD11 (NPHP3-ACAD11 readthrough (NMD candidate))

Score below 0.1, mostly text-mined (77):
HTC2, CSF3, CYP11B2, MPV17, SCNN1G, SLC4A1, SAR1B, ACADS, ALDOB, APOB, C5, CD19, CFTR, CSF2, CYP11A1, DGUOK, EEF1A2, FCGR2B, FH, G6PC1, GH1, GLI1, HIP1, NR4A1, HOXB@,
HRAS, IGF1, IGFALS, IL7, KCNJ1, KRT6A, LAMA2, LAMC2, MC3R, MC4R, NR3C2, MRC1, PAFAH1B1, PAX7, PLOD1, PYY, RAG1, RAG2, RNF2, SLC2A2, SLC5A1, SLC12A1, STXBP2, TSHR, WAS,
NSD2, MKRN3, HSD17B8, DGAT1, EIF2B2, GDF15, SPINT2, SPINK5, CIT, POFUT1, RBFOX2, LEMD3, MTO1, FBXL4, ACAD8, PYCR2, FOXP3, MBTPS2, TTC19, VARS2, NLRP12, G6PC3, TRMT10A, MRGPRF, ASXL1,
H19-ICR, LINC02605

UMLS: C2315100
